otx1
Homo sapiens, Harmonizome dataset GeneRIF Biological Term Annotations

orthodenticle homeobox 1. This gene encodes a member of the bicoid sub-family of homeodomain-containing transcription factors. The encoded protein acts as a transcription factor and may play a role in brain and sensory organ development. A similar protein in mouse is required for proper brain and sensory organ development and can cause epilepsy. Alternative splicing results in multiple transcript variants. [provided by RefSeq, Jan 2015] (NCBI Entrez Gene Database, 5013)

Set type: biological term
Association: gene-biological term associations from literature-supported statements describing functions of genes
Measurement: association by literature curation

Genes (2):
- OTX1 (orthodenticle homeobox 1)
- TP53 (tumor protein p53)
